Transcription factor: ZNF589 (zinc finger protein 589)
Species: Homo sapiens
Database: ChEA3 tissue library, skin
Content: genes co-expressed with the factor in samples of this tissue

Co-expressed genes (300):
CECR2, ACVR2B, BEND4, ADD2, SALL4, LIN28A, TRIM71, USP44, TUNAR, CRIPTO, PHC1, RIMS4, LIN28B, VASH2, GRID2, CRIP3, VRTN, UNC5D, ZIC3, ARID3B, SYT6, KIF1A, SNRPN, AASS, DNMT3B,
AC124312.1, OGDHL, JARID2, RAB17, ZFP42, SEPHS1, PCDHA11, GABRB3, CAMKV, BNIP3P9, PHC1P1, PDZD4, FZD5, GLDC, CRYGEP, MDN1, RASL11B, L1TD1, NR6A1, STRBP, C13orf42, ZSCAN10, ADCY2, UNC13A, PHF21B,
GALNT17, ZDHHC19, YBX2, CNTNAP2, PROKR1, FGFR4, TERF1, RP5-1155K23.4, IGF2BP1, SCN4A, SLC7A3, TAFA4, PIM2, ADGRV1, N4BP3, KLKB1, TET1, PRDM14, NMRK2, KLHDC7A, SEMA6A, KIF5C, CNMD, PODXL, CALB1,
CBX2, RP11-554D14.2, CACNA1I, ZIC5, NFE2L3, RAB11FIP4, RCOR2, JPH3, SINHCAF, KNOP1, PDE9A, EPHA1, CHST4, PIPOX, GABRQ, VWDE, ADGRL1, PSIP1, LIG3, KIRREL2, CENPVL1, RP11-141O19.1, LRFN2, FREM2, ANKRD18CP,
OTX2, ZDHHC22, CCDC92B, SALL2, MSX2P1, ZIC2, TMEM178B, TSPAN33, HPN, CELSR3, B3GNT7, C16orf96, RP11-240B13.2, NLGN4X, SLC2A3, DPEP3, ALPL, KCNG3, MSH2, HLA-DPB2, CACNG5, CHD7, IGF2BP3, CLDN6, IQGAP2,
GAL3ST3, JADE1, RP1-302G2.5, N4BP2, POLR3G, APELA, GDF3, IGSF21, PRM1, ZNF695, SMPDL3B, DPPA4, ADAMTS20, JPH4, PLA2G3, LL0XNC01-16G2.1, PRSS44P, LARP7, NLN, POU2F1, RP11-168P6.2, NUP210, NANOG, LCK, PROM1,
PRSS50, ADCY5, NKAIN1, PRKCQ, C19orf84, MED12L, PABPC1L2B, ANKRD24, COL26A1, ANOS1, PRSS46P, ITLN2, GABRA5, FAR2P2, KLHL23, RP11-255A11.4, SCG3, MCRIP2P1, MFSD6L, LHFPL4, SYT3, ZNF121, KCNK5, SYT1, RNF2P1,
FAM169A, PIF1, CHST8, ENTREP2, CTD-2561J22.2, SCAMP5, ZNF678, GRPR, CBS, TTLL4, KDR, ABHD12B, TMEM132B, JAKMIP2, ADCYAP1R1, FAM131B, HTR7, IGLON5, LRRN1, FAM220CP, TCEAL5, DGKK, TEX15, TICRR, IGSF1,
MYCLP1, SYT4, IL17RD, HMGCR, WNK3, ADCY8, TRIM24, TUBB2B, CD200, ZNF462, USP9X, RPL39L, CRYGB, NNAT, PRKCG, ZNF398, KIF21B, CD24, CGNL1, ALPK3, CALCR, NAP1L3, ZNF496, ABCB10P1, PCDHAC1,
KDM1A, RIMS3, LRRC3B, GPR19, GH2, ERVMER34-1, ZNF525, SYT2, GRIK5, UCMA, ZNF551, RAB3C, PFAS, ZNF107, LAPTM4B, ENHO, FIMP1, PDYN, ADAM22, PALM3, RP11-114H24.2, UGP2, NIPSNAP1, FAM163B, LRP8,
KDM5B, ZNF732, GPC4, MAGEL2, TEK, PTPN5, USP28, EPHA8, NASP, ATP1A2, TACR3, LY6L, OR3A2, PROKR2, RP11-420K14.3, RP11-284L19.1, AKAP1, LA16C-349E11.1, RAB15, ZMYND8, PNMA3, TSPEAR, JMJD1C, TBX22, SNAI3,
OR5BH1P, GHRHR, RP11-520B13.8, COL9A3, DCP2, BNIP3P22, ZNF730, EPHA7, HTR2C, TMEFF1, ZNF92, TNNI3, ATP1A3, PALD1, CACNA2D2, SUPT20HL2, RP11-277E18.2, FRAS1, EIF4E1B, ZNF43, ST6GAL1, CPNE9, PLAAT5, MSH6, LARGE2
